GO term: orotidine-5'-phosphate decarboxylase activity
Species: Candida albicans SC5314
Database: Gene Ontology annotations
Description: Catalysis of the reaction: H+ + orotidine 5'-phosphate = CO2 + UMP.
Identifier: GO:0004590
Parent terms: is a carboxy-lyase activity
Aspect: molecular function
Evidence codes: IBA biological aspect of ancestor; IGI genetic interaction; IMP mutant phenotype; ISS sequence or structural similarity

Genes annotated directly (1):
- URA3 (orotidine-5'-phosphate decarboxylase): enables, IGI with protein_id:BAA14835, SGD:S000000747 PMID:2574635; IGI with SGD:S000000747 PMID:3031459; IMP PMID:15302823; IMP PMID:3031459; 2 more
